# Mo-molybdopterin cofactor biosynthetic process

Organism: Arabidopsis thaliana
Source: Gene Ontology annotations
Aspect: biological process
Evidence codes: IBA biological aspect of ancestor; IEA electronic annotation; IMP mutant phenotype; ISS sequence or structural similarity

The chemical reactions and pathways resulting in the formation of the Mo-molybdopterin cofactor, essential for the catalytic activity of some enzymes. The cofactor consists of a mononuclear molybdenum (Mo) ion coordinated by one or two molybdopterin ligands.

Genes annotated directly (8):
- ABA3 (molybdenum cofactor sulfurase (LOS5) (ABA3)): involved in, IEA
- ABCB25 (ABC transporter of the mitochondrion 3): acts upstream of or within, IMP PMID:20164445
- AT2G43760 (molybdopterin biosynthesis MoaE family protein): involved in, IEA; ISS
- B73 (molybdopterin biosynthesis CNX1 protein / molybdenum cofactor biosynthesis enzyme CNX1 (CNX1)): involved in, IEA; IBA
- CNX2 (cofactor of nitrate reductase and xanthine dehydrogenase 2): acts upstream of or within, IMP PMID:29247140 | involved in, IEA; IBA
- CNX3 (cofactor of nitrate reductase and xanthine dehydrogenase 3): involved in, IEA
- CNX5 (co-factor for nitrate, reductase and xanthine dehydrogenase 5): involved in, IEA
- CNX7 (co-factor for nitrate, reductase and xanthine dehydrogenase 7): involved in, IEA; ISS; IBA

Identifier: GO:0006777
Synonyms: Mo-molybdopterin cofactor anabolism; Mo-molybdopterin cofactor biosynthesis; Mo-molybdopterin cofactor formation; Mo-molybdopterin cofactor synthesis; Moco biosynthesis; Moco biosynthetic process
Parent terms: is a Mo-molybdopterin cofactor metabolic process; is a molybdopterin cofactor biosynthetic process
